TG(18:1(11Z)/18:2(9Z,12Z)/20:3(5Z,8Z,11Z))
Homo sapiens, Harmonizome dataset HMDB Metabolites of Enzymes

Link: http://www.hmdb.ca/metabolites/HMDB49390
Set type: metabolite
Association: protein-metabolite associations by manual literature curation
Measurement: association by literature curation

Genes (34):
APOA1, APOA4, APOA5, APOB, APOC3, APOE, CD36, CEL, CES1, CETP, CPT1A, CPT1B, CPT2, DGAT1, DGAT2, LIPA, LIPC, LIPE, LIPF, LIPG, LPL, MGLL, MOGAT1, MOGAT2, MOGAT3,
MTTP, P4HB, PLB1, PNLIP, PNLIPRP1, PNLIPRP2, PNPLA3, PNPLA4, SLC27A1
